GO term: L-lysine transmembrane transport
Species: Sus scrofa
Database: Gene Ontology annotations
Description: The directed movement of L-lysine across a membrane.
Identifier: GO:1903401
Parent terms: is a L-lysine transport; is a L-alpha-amino acid transmembrane transport
Aspect: biological process
Evidence codes: IEA electronic annotation

Genes annotated directly: involved in, IEA (4):
- SLC25A15 (solute carrier family 25 member 15)
- SLC66A1 (solute carrier family 66 member 1)
- SLC7A2 (solute carrier family 7 member 2)
- TMEM44 (transmembrane protein 44)
